GO term: glycerol catabolic process
Species: Arabidopsis thaliana
Database: Gene Ontology annotations
Description: The chemical reactions and pathways resulting in the breakdown of glycerol, 1,2,3-propanetriol, a sweet, hygroscopic, viscous liquid, widely distributed in nature as a constituent of many lipids.
Identifier: GO:0019563
Synonyms: glycerol breakdown; glycerol catabolism; glycerol degradation
Parent terms: is a glycerol metabolic process; is a alditol catabolic process
Aspect: biological process
Evidence codes: IBA biological aspect of ancestor; IEA electronic annotation; IMP mutant phenotype; TAS traceable author statement

Genes annotated directly (4):
- AT1G48430 (Dihydroxyacetone kinase): involved in, IBA
- NHO1 (Actin-like ATPase superfamily protein): acts upstream of or within, IMP PMID:14756771 | involved in, IEA
- SDP6 (FAD-dependent oxidoreductase family protein): acts upstream of or within, TAS PMID:12586344; IMP PMID:18599644 | involved in, IEA
- TIM (triosephosphate isomerase): acts upstream of or within, IMP PMID:20097871
